# hyperglutaminuria

Organism: Mus musculus
Source: Mouse Genome Informatics, Mammalian Phenotype annotations of single-gene genotypes

excretion of excessive amounts of glutamine in the urine

Genes whose perturbation gives this phenotype (4):
- Slc7a9 (solute carrier family 7 (cationic amino acid transporter, y+ system), member 9): Slc7a9<tm1Nune>/Slc7a9<tm1Nune> PMID:12915471
- Slc6a19 (solute carrier family 6 (neurotransmitter transporter), member 19): Slc6a19<tm1Dgen>/Slc6a19<tm1Dgen> PMID:21636576
- Clcn5 (chloride channel, voltage-sensitive 5): Clcn5<tm1Gug>/Y PMID:11115837
- Whamm (WAS protein homolog associated with actin, golgi membranes and microtubules): Whamm<tm1b(KOMP)Wtsi>/Whamm<tm1b(KOMP)Wtsi> PMID:38598293

Identifier: MP:0030617
Synonyms: glutaminuria; increased urine glutamine level
Parent terms: is a aminoaciduria; is a increased glutamine level
